Rho/Rac/Cdc42 mediated signaling pathway
Rattus norvegicus, Rat Genome Database Pathway Ontology annotations

Members of the Ras related Rho family of proteins control diverse processes such as actin cytoskeletal rearrangements, morphogenesis of dendritic spines, gene expression. Of note is the fact that cytoskeletal rearrangements, primarily actin remodeling have a role to play in vesicular trafficking, a process regulated by Rab proteins.

Identifier: PW:0000105
Parent terms: is a Ras superfamily mediated signaling pathway
Evidence codes: IDA direct assay; IMP mutant phenotype; ISO sequence orthology; ISS sequence or structural similarity; TAS traceable author statement

Genes annotated directly (25):
- Map2k4 (mitogen activated protein kinase kinase 4): IMP PMID:9487126
- Dlc1 (DLC1 Rho GTPase activating protein): IDA PMID:7835339
- Ednra (endothelin receptor type A): IMP PMID:16543720
- Ptk2b (protein tyrosine kinase 2 beta): IMP PMID:15158121
- Tiam1 (TIAM Rac1 associated GEF 1): ISO PMID:24613967
- Pak1 (p21 (RAC1) activated kinase 1): ISO PMID:24613967
- Rhoq (ras homolog family member Q): ISO PMID:24613967
- Sorbs1 (sorbin and SH3 domain containing 1): ISO PMID:24613967
- Rhoa (ras homolog family member A): TAS PMID:12782387; ISO PMID:12239094
- Cdc42 (cell division cycle 42): IMP PMID:9487126
- Rapgef1 (Rap guanine nucleotide exchange factor 1): ISO PMID:24613967
- Adrb1 (adrenoceptor beta 1): IMP PMID:18306009
- Flna (filamin A): ISO PMID:12239094
- Cbl (Cbl proto-oncogene): ISO PMID:24613967
- Baiap2 (BAR/IMD domain containing adaptor protein 2): ISO PMID:24613967
- Ppp5c (protein phosphatase 5, catalytic subunit): IMP PMID:16549782
- Limk2 (LIM domain kinase 2): ISS PMID:10613909
- Iqgap1 (IQ motif containing GTPase activating protein 1): ISO PMID:24613967
- Prex1 (phosphatidylinositol-3,4,5-trisphosphate-dependent Rac exchange factor 1): ISO PMID:24613967
- Rac1 (Rac family small GTPase 1): IMP PMID:9487126; ISO PMID:24613967
- Crk (CRK proto-oncogene, adaptor protein): ISO PMID:24613967
- Mapk8 (mitogen-activated protein kinase 8): IMP PMID:9487126
- Plekhg4 (pleckstrin homology and RhoGEF domain containing G4): ISO PMID:24613967
- Cyfip1 (cytoplasmic FMR1 interacting protein 1): ISO PMID:24613967
- Jun (Jun proto-oncogene, AP-1 transcription factor subunit): IMP PMID:9487126
